Organism: Homo sapiens
Source: MSigDB 2026.2.Hs, GO biological process

Members (35):
- ADI1 (acireductone dioxygenase 1)
- AGXT (alanine--glyoxylate aminotransferase)
- AHCY (adenosylhomocysteinase)
- AHCYL1 (adenosylhomocysteinase like 1)
- AHCYL2 (adenosylhomocysteinase like 2)
- APIP (APAF1 interacting protein)
- BHMT (betaine--homocysteine S-methyltransferase)
- BHMT2 (betaine--homocysteine S-methyltransferase 2)
- BLMH (bleomycin hydrolase)
- BPHL (biphenyl hydrolase like)
- CBS (cystathionine beta-synthase)
- CDO1 (cysteine dioxygenase type 1)
- CPS1 (carbamoyl-phosphate synthase 1)
- CSAD (cysteine sulfinic acid decarboxylase)
- CTH (cystathionine gamma-lyase)
- DPEP1 (dipeptidase 1)
- ENOPH1 (enolase-phosphatase 1)
- ENSG00000274276
- FMO1 (flavin containing dimethylaniline monoxygenase 1)
- GGT1 (gamma-glutamyltransferase 1)
- GNMT (glycine N-methyltransferase)
- MARS1 (methionyl-tRNA synthetase 1)
- MAT1A (methionine adenosyltransferase 1A)
- MMUT (methylmalonyl-CoA mutase)
- MPST (mercaptopyruvate sulfurtransferase)
- MRI1 (methylthioribose-1-phosphate isomerase 1)
- MTAP (methylthioadenosine phosphorylase)
- MTHFD1 (methylenetetrahydrofolate dehydrogenase, cyclohydrolase and formyltetrahydrofolate synthetase 1)
- MTHFR (methylenetetrahydrofolate reductase)
- MTR (5-methyltetrahydrofolate-homocysteine methyltransferase)
- MTRR (5-methyltetrahydrofolate-homocysteine methyltransferase reductase)
- NIT2 (nitrilase family member 2)
- NOX4 (NADPH oxidase 4)
- TST (thiosulfate sulfurtransferase)
- TXN2 (thioredoxin 2)

Set: GOBP_SULFUR_AMINO_ACID_METABOLIC_PROCESS
sulfur amino acid metabolic process
Exact source: GO:0000096
